# ALPK1

Organism: Homo sapiens
Source: miEAA, NPInter mature

microRNAs (6):
hsa-miR-1294 hsa-miR-516b-3p hsa-miR-638 hsa-miR-885-3p hsa-miR-95-3p hsa-miR-98-5p
